Organism: Arabidopsis thaliana
Source: AGRIS AtRegNet

Confirmed direct targets, PMID 25533953 (12):
- LAC17 (laccase 17)
- IRX9 (Nucleotide-diphospho-sugar transferases superfamily protein)
- IRX1 (cellulose synthase family protein)
- 4CL1 (4-coumarate:CoA ligase 1)
- AT4G28370 (RING/U-box superfamily protein)
- PHB (Homeobox-leucine zipper family protein / lipid-binding START domain-containing protein)
- PAL4 (phenylalanine ammonia-lyase 4)
- NAC101 (NAC-domain protein 101)
- BLH3 (BEL1-like homeodomain 3)
- PGSIP1 (plant glycogenin-like starch initiation protein 1)
- AT5G60720 (electron transporter, putative (Protein of unknown function, DUF547))
- CYP98A3 (cytochrome P450, family 98, subfamily A, polypeptide 3)

Transcription factor: HB30 (AT5G15210)
